microRNA set: Hepatic encephalopathy
Species: Rattus norvegicus
Database: miEAA, MNDR precursor

microRNAs (31):
rno-let-7a-1 rno-let-7e rno-mir-101b rno-mir-1193 rno-mir-129-2 rno-mir-1306 rno-mir-130a rno-mir-132 rno-mir-155 rno-mir-15b rno-mir-16 rno-mir-186 rno-mir-199a rno-mir-21 rno-mir-212 rno-mir-22 rno-mir-24-1 rno-mir-26b rno-mir-31a rno-mir-339 rno-mir-34a rno-mir-362 rno-mir-384 rno-mir-409a rno-mir-412
rno-mir-425 rno-mir-543 rno-mir-551b rno-mir-666 rno-mir-674 rno-mir-7a-2
